GO term: axonogenesis involved in innervation
Species: Canis lupus familiaris
Database: Gene Ontology annotations
Description: The neurite development process that generates a long process of a neuron, as it invades a target tissue.
Identifier: GO:0060385
Parent terms: is a axonogenesis; part of innervation
Aspect: biological process
Evidence codes: IBA biological aspect of ancestor; IEA electronic annotation

Genes annotated directly (1):
- NPTX1 (neuronal pentraxin 1): involved in, IBA; IEA

Genes annotated directly: involved in, IEA (4):
- EDN1 (endothelin 1)
- EDNRA (endothelin receptor type A)
- NPR2 (natriuretic peptide receptor 2)
- NTRK1 (neurotrophic receptor tyrosine kinase 1)
